Transcription factor: ZNF394 (zinc finger protein 394)
Species: Homo sapiens
Database: ChEA3 tissue library, prostate
Content: genes co-expressed with the factor in samples of this tissue

Co-expressed genes (300):
PMS2P3, RBM33, CNOT4, ARHGAP26, ZSCAN25, RP11-313P13.4, FHIP1A, CDK13, ATXN7L1, LRRC4, ZNF407, UTY, KDM7A, IRF2, ELF2, KMT2E, CREBRF, SDHAP2, CCSER1, LNX1, RP11-274B21.1, SPIDR, HBP1, AC006978.6, AASS,
BRAF, HMBOX1, KMT2C, BCL6, UBR2, ZNF767P, RP1-179P9.3, FBXW7, CMYA5, DMTF1, CHD7, TBC1D8, AC004980.7, PCDHGB7, HECA, CYP3A5, ZNF398, BMS1P10, STX11, TET2, ZNF451, UBN2, ANKRD36B, ZHX2, KAT6A,
ZNF782, PHF3, MTUS1, MXD1, GSAP, RAPGEF2, MKRN1, FAM120B, DYRK1A, ZNF460, SMG1P5, ADAMTS9, MYO1G, ELF3, ATXN7, CLK4, SETX, ZNF141, TCF7, AFF1, RGPD5, RAPGEF6, ZNF649, HIVEP1, AFDN,
PATJ, AC026348.1, ZNF462, WHAMM, RESF1, DNAH1, MAP3K4, MAP3K1, MAGI1, CHD2, TCF20, PIM1, USP53, ZNF160, RP11-288H12.3, FNIP1, PRDM1, YTHDC1, MYO5B, CPEB4, SOD2, RP11-163E9.2, LRRFIP2, ZNF586, ANKLE2,
CCDC144BP, LMTK2, RGPD8, PTPN3, ZBED6, MGA, LIPH, ERICH1, SCAF8, BAZ2B, CLIC5, REV1, SPDYE16, TYW1B, FAM193A, FRYL, PCM1, MRNIP, ZNF701, BLTP1, MTRNR2L8, SCAPER, KLF3P1, IL7, SMG1P1,
VRK3, CCT6A3P, DOP1A, RDH13, AKAP9, RC3H1, AUTS2, ZNF292, WDR27, ALPK1, GDAP1L1, TBCK, AGKP1, ATAD2B, PLAGL1, WDFY3, RP4-814D15.2, ANKHD1, VNN2, INSR, KLF4, RUFY1, RP11-514P8.6, FBXO32, FRMD4B,
AGFG2, LEP, GRHL1, KLF3, ELL2, TMF1, ARHGAP8, CHD6, MTRNR2L1, LYST, BOD1L1, FNBP4, PPM1B, ARHGEF5, PLEKHA7, SLC7A2, BICDL2, SNX25, XRN1, ICA1, MINDY4, N4BP2, LCP2, RPS3P2, ZNF808,
KDM4C, SMG1P3, RP4-756H11.5, RP11-61L23.2, MTRNR2L6, POLR2J3, KIF13B, C6orf132, PEX1, COG5, CENPC, EXPH5, KRT18P31, RP11-188C12.2, MUC4, GAPDHP42, ALMS1, AHI1, TAGAP, TPM3P9, DENND4C, MUC20P1, SPICE1, PNRC1, MICD,
SETD2, GABRP, KANSL1, PCF11, RASSF5, LST1, INO80D, GARRE1, INVS, CLMN, TRMT44, COA1, APOL1, TMEM217, STAG3L5P, CHD9, GABBR1, CPLANE1, KIAA1217, DIS3L2, LSMEM1, TSC1, NUB1, AC010733.5, SH3D19,
MTMR3, BHLHE40, RREB1, ANKRD36, ZFP36, ALDH1L1, PPP1R15A, ZNF841, ATXN1, NFKBIZ, ZNF417, SYNJ2, PPP1R13B, GPSM3, ETV6, TIAM2, MAP3K8, RNF144B, RPL21P44, RP11-532F6.2, SPDYE5, ASTN2, PRKCE, MAP3K5, POLB,
NPIPB3, RNF149, AC004985.12, ERCC6L2, ZNF746, BCL2, SPDYE10, SIMC1, ETS2, KMT2A, EP300, EGR1, SLC22A5, GABRE, CFLAR, CEACAM1, HLA-E, RUFY3, TRAF1, RP11-635N19.2, NFIB, BACH2, ZNF483, TRIM4, UTRN,
PCDHGA11, MTRNR2L12, CARINH, CEP350, LRRC37A4P, THEMIS, BIRC6, ADGRV1, PER2, SPDYE11, NEDD9, AC004980.10, NPIPB5, IRGQ, LRRTM2, RNF169, COL27A1, ATXN2, NIPBL, NR3C2, MEOX2, SYTL4, PELI1, ANKRD36C, STAG3L1
